Set: Myelitis
Species: Homo sapiens
Database: Enrichr library Rare Diseases AutoRIF Gene Lists
Set type: genes associated with a disease
Resource: https://amp.pharm.mssm.edu/geneshot/

Genes (124):
- ACE (angiotensin I converting enzyme)
- ACR (acrosin)
- ADM (adrenomedullin)
- ADO (2-aminoethanethiol dioxygenase)
- AFM (afamin)
- AFP (alpha fetoprotein)
- AGA (aspartylglucosaminidase)
- AIF1 (allograft inflammatory factor 1)
- ANG (angiogenin)
- APC (APC regulator of Wnt signaling pathway)
- AQP4 (aquaporin 4)
- ATM (ATM serine/threonine kinase)
- BAD (BCL2 associated agonist of cell death)
- BAX (BCL2 associated X, apoptosis regulator)
- BCR (BCR activator of RhoGEF and GTPase)
- BDNF (brain derived neurotrophic factor)
- C2 (complement C2)
- C3 (complement C3)
- C5 (complement C5)
- C6 (complement C6)
- C7 (complement C7)
- CA2 (carbonic anhydrase 2)
- CASP3 (caspase 3)
- CAST (calpastatin)
- CCL11 (C-C motif chemokine ligand 11)
- CCL2 (C-C motif chemokine ligand 2)
- CCL3 (C-C motif chemokine ligand 3)
- CCL5 (C-C motif chemokine ligand 5)
- CCR4 (C-C motif chemokine receptor 4)
- CCR5 (C-C motif chemokine receptor 5)
- CD14 (CD14 molecule)
- CD19 (CD19 molecule)
- CD27 (CD27 molecule)
- CD28 (CD28 molecule)
- CD4 (CD4 molecule)
- CD40 (CD40 molecule)
- CD68 (CD68 molecule)
- CD80 (CD80 molecule)
- CD86 (CD86 molecule)
- CFI (complement factor I)
- CFP (complement factor properdin)
- CHAD (chondroadherin)
- CIC (capicua transcriptional repressor)
- COIL (coilin)
- CRP (C-reactive protein)
- CXCL10 (C-X-C motif chemokine ligand 10)
- CXCL12 (C-X-C motif chemokine ligand 12)
- CXCL13 (C-X-C motif chemokine ligand 13)
- CXCR3 (C-X-C motif chemokine receptor 3)
- DAO (D-amino acid oxidase)
- DPT (dermatopontin)
- FAS (Fas cell surface death receptor)
- FASLG (Fas ligand)
- FES (FES proto-oncogene, tyrosine kinase)
- FOS (Fos proto-oncogene, AP-1 transcription factor subunit)
- FOXP3 (forkhead box P3)
- GAL (galanin and GMAP prepropeptide)
- GAN (gigaxonin)
- GFAP (glial fibrillary acidic protein)
- GPI (glucose-6-phosphate isomerase)
- HBZ (hemoglobin subunit zeta)
- HEXA (hexosaminidase subunit alpha)
- HLA-A (major histocompatibility complex, class I, A)
- HLA-B (major histocompatibility complex, class I, B)
- HLA-C (major histocompatibility complex, class I, C)
- HLA-DPB1 (major histocompatibility complex, class II, DP beta 1)
- HLA-DQB1 (major histocompatibility complex, class II, DQ beta 1)
- HLA-DRB1 (major histocompatibility complex, class II, DR beta 1)
- HNRNPA2B1 (heterogeneous nuclear ribonucleoprotein A2/B1)
- HP (haptoglobin)
- ICAM1 (intercellular adhesion molecule 1)
- IL10 (interleukin 10)
- IL15 (interleukin 15)
- IL17C (interleukin 17C)
- IL6 (interleukin 6)
- ITCH (itchy E3 ubiquitin protein ligase)
- KIT (KIT proto-oncogene, receptor tyrosine kinase)
- KY (kyphoscoliosis peptidase)
- LARS1 (leucyl-tRNA synthetase 1)
- MAK (male germ cell associated kinase)
- MAL (mal, T cell differentiation protein (MAL blood group))
- MARCO (macrophage receptor with collagenous structure)
- MARS1 (methionyl-tRNA synthetase 1)
- MBP (myelin basic protein)
- MCC (MCC regulator of Wnt signaling pathway)
- MIP (major intrinsic protein of lens fiber)
- MKI67 (marker of proliferation Ki-67)
- MOG (myelin oligodendrocyte glycoprotein)
- MOS (MOS proto-oncogene, serine/threonine kinase)
- MPO (myeloperoxidase)
- MSC (musculin)
- MSN (moesin)
- MTR (5-methyltetrahydrofolate-homocysteine methyltransferase)
- NAPB (NSF attachment protein beta)
- NES (nestin)
- NMS (neuromedin S)
- NNT (nicotinamide nucleotide transhydrogenase)
- NPL (N-acetylneuraminate pyruvate lyase)
- PCNA (proliferating cell nuclear antigen)
- PIP (prolactin induced protein)
- PML (PML nuclear body scaffold)
- POLE (DNA polymerase epsilon, catalytic subunit)
- POMC (proopiomelanocortin)
- PRKN (parkin RBR E3 ubiquitin protein ligase)
- PTGS2 (prostaglandin-endoperoxide synthase 2)
- PTS (6-pyruvoyltetrahydropterin synthase)
- PVR (PVR cell adhesion molecule)
- RAN (RAN, member RAS oncogene family)
- REN (renin)
- RHO (rhodopsin)
- RPE (ribulose-5-phosphate-3-epimerase)
- SARS1 (seryl-tRNA synthetase 1)
- SCD (stearoyl-CoA desaturase)
- SMS (spermine synthase)
- SRI (sorcin)
- SSB (small RNA binding exonuclease protection factor La)
- TG (thyroglobulin)
- TGFB1 (transforming growth factor beta 1)
- TLE5 (TLE family member 5, transcriptional modulator)
- TLR3 (toll like receptor 3)
- TLR4 (toll like receptor 4)
- TNF (tumor necrosis factor)
- TPO (thyroid peroxidase)
- UBC (ubiquitin C)
